Organism: Homo sapiens
Source: Enrichr library Rummagene signatures
Set type: gene sets mined from supplementary tables of open-access papers
Resource: https://rummagene.com/

Labelled down (20):
- MED31 (mediator complex subunit 31)
- MNAT1 (MNAT1 component of CDK activating kinase)
- MTA2 (metastasis associated 1 family member 2)
- OVOL1 (ovo like transcriptional repressor 1)
- REL (REL proto-oncogene, NF-kB subunit)
- SIX3 (SIX homeobox 3)
- SMYD3 (SET and MYND domain containing 3)
- TCF19 (transcription factor 19)
- THRAP3 (thyroid hormone receptor associated protein 3)
- TOB2 (transducer of ERBB2, 2)
- TP53INP1 (tumor protein p53 inducible nuclear protein 1)
- TRADD (TNFRSF1A associated via death domain)
- TRIM62 (tripartite motif containing 62)
- VTN (vitronectin)
- XRCC6 (X-ray repair cross complementing 6)
- ZBTB16 (zinc finger and BTB domain containing 16)
- ZFHX3 (zinc finger homeobox 3)
- ZNF205 (zinc finger protein 205)
- ZNF444 (zinc finger protein 444)
- ZNF664 (zinc finger protein 664)

Gene list: PMC6547541-13059 2019 1713 MOESM2 ESM.xlsx-PageRank DN-Unnamed 92
Study: PMC6547541
